Factor: HMGN3 (high mobility group nucleosomal binding domain 3)
Organism: Homo sapiens
Source: GTRD 20.06 (part 2 of 3)
Method: at least one ChIP-seq meta-cluster of the factor in the promoter, -1000 to +100 bp from the transcription start site

Bound genes, continued:
ENSG00000260498, ENSG00000260565, ENSG00000260608, ENSG00000260669, ENSG00000260735, ENSG00000260742, ENSG00000261002, ENSG00000261067, ENSG00000261071, ENSG00000261147, ENSG00000261202, ENSG00000261220, ENSG00000261416, ENSG00000261431, ENSG00000261459, ENSG00000261514, ENSG00000261717, ENSG00000262001, ENSG00000262099, ENSG00000262481, ENSG00000262879, ENSG00000263020, ENSG00000263212, ENSG00000263293, ENSG00000263627,
ENSG00000263809, ENSG00000263884, ENSG00000264070, ENSG00000264187, ENSG00000264538, ENSG00000264668, ENSG00000264920, ENSG00000265008, ENSG00000265028, ENSG00000265257, ENSG00000266013, ENSG00000266202, ENSG00000266473, ENSG00000266575, ENSG00000266904, ENSG00000266929, ENSG00000267001, ENSG00000267110, ENSG00000267140, ENSG00000267228, ENSG00000267261, ENSG00000267265, ENSG00000267278, ENSG00000267321, ENSG00000267322,
ENSG00000267334, ENSG00000267395, ENSG00000267416, ENSG00000267552, ENSG00000267592, ENSG00000267598, ENSG00000267618, ENSG00000267699, ENSG00000267737, ENSG00000267750, ENSG00000267751, ENSG00000267778, ENSG00000267858, ENSG00000267905, ENSG00000267980, ENSG00000268149, ENSG00000268230, ENSG00000268364, ENSG00000268434, ENSG00000268790, ENSG00000268858, ENSG00000269139, ENSG00000269303, ENSG00000269580, ENSG00000269646,
ENSG00000269749, ENSG00000269859, ENSG00000269921, ENSG00000270299, ENSG00000270344, ENSG00000270412, ENSG00000270419, ENSG00000270604, ENSG00000270607, ENSG00000270799, ENSG00000271099, ENSG00000271361, ENSG00000271380, ENSG00000271443, ENSG00000271576, ENSG00000271741, ENSG00000271784, ENSG00000271849, ENSG00000271855, ENSG00000271888, ENSG00000271938, ENSG00000271991, ENSG00000272057, ENSG00000272086, ENSG00000272104,
ENSG00000272146, ENSG00000272162, ENSG00000272172, ENSG00000272192, ENSG00000272205, ENSG00000272273, ENSG00000272459, ENSG00000272524, ENSG00000272525, ENSG00000272556, ENSG00000272562, ENSG00000272645, ENSG00000272647, ENSG00000272662, ENSG00000272663, ENSG00000272677, ENSG00000272721, ENSG00000272752, ENSG00000272762, ENSG00000272853, ENSG00000272888, ENSG00000272896, ENSG00000272916, ENSG00000272931, ENSG00000272967,
ENSG00000272969, ENSG00000273004, ENSG00000273015, ENSG00000273025, ENSG00000273154, ENSG00000273155, ENSG00000273189, ENSG00000273257, ENSG00000273269, ENSG00000273270, ENSG00000273340, ENSG00000273677, ENSG00000273724, ENSG00000273734, ENSG00000273998, ENSG00000274322, ENSG00000274430, ENSG00000274605, ENSG00000274760, ENSG00000274798, ENSG00000274922, ENSG00000275198, ENSG00000275294, ENSG00000275559, ENSG00000275589,
ENSG00000275613, ENSG00000275674, ENSG00000275948, ENSG00000276089, ENSG00000276784, ENSG00000276805, ENSG00000277112, ENSG00000277511, ENSG00000277602, ENSG00000277830, ENSG00000278144, ENSG00000278200, ENSG00000278822, ENSG00000278922, ENSG00000278982, ENSG00000279048, ENSG00000279063, ENSG00000279126, ENSG00000279198, ENSG00000279212, ENSG00000279227, ENSG00000279283, ENSG00000279407, ENSG00000279430, ENSG00000279446,
ENSG00000279491, ENSG00000279565, ENSG00000279613, ENSG00000279641, ENSG00000279673, ENSG00000279689, ENSG00000279691, ENSG00000279713, ENSG00000279744, ENSG00000279799, ENSG00000279827, ENSG00000279840, ENSG00000279886, ENSG00000279901, ENSG00000280187, ENSG00000280194, ENSG00000280211, ENSG00000280233, ENSG00000280247, ENSG00000280277, ENSG00000280331, ENSG00000280340, ENSG00000280367, ENSG00000280426, ENSG00000280440,
ENSG00000280530, ENSG00000280571, ENSG00000280893, ENSG00000280987, ENSG00000281311, ENSG00000281938, ENSG00000282682, ENSG00000282827, ENSG00000282840, ENSG00000282870, ENSG00000282907, ENSG00000282995, ENSG00000283023, ENSG00000283143, ENSG00000283147, ENSG00000283233, ENSG00000283352, ENSG00000283515, ENSG00000283528, ENSG00000283549, ENSG00000283563, ENTPD3, ENTPD3-AS1, ENTPD4, ENTPD5,
ENTPD6, ENTPD7, EOGT, EP400P1, EPAS1, EPB41, EPB41L2, EPC1-AS1, EPC2, EPHA2, EPHB2, EPHX1, EPHX2, EPM2A, EPM2A-DT, EPM2AIP1, EPN1, EPOR, EPS15, EPS15-AS1, EPS8L2, ERBB2, ERC1, ERCC1, ERCC4,
ERCC6L2, ERCC6L2-AS1, ERCC8, ERF, ERGIC3, ERI2, ERI3, ERLIN1, ERLIN2, ERMAP, ERMARD, ERMP1, ERN1, ERN2, ERP29, ERVE-5, ESAM, ESAM-AS1, ESF1, ESR1, ESR2, ESRP2, ESRRA, ESYT1, ESYT2,
ETFA, ETFBKMT, ETFDH, ETFRF1, ETHE1, ETNK1, ETNK1-DT, ETS1, ETS2, ETV2, ETV3, ETV4, ETV5, ETV6, EVI5, EVL, EVPL, EXD1, EXD2, EXD3, EXO5, EXOC1, EXOC3L2, EXOC3L4, EXOC7,
EXOG, EXOSC1, EXOSC3, EXOSC4, EXOSC5, EXOSC6, EXT2, EXTL2, EXTL3, EZR, F12, F8, FAAP20, FABP5, FABP5P3, FADS1, FADS2, FAF2, FAHD1, FAHD2A, FALEC, FAM111A, FAM111A-DT, FAM114A1, FAM120A,
FAM120AOS, FAM131A, FAM133B, FAM149B1, FAM161B, FAM162A, FAM167A, FAM168A, FAM168B, FAM174C, FAM184A, FAM185A, FAM193A, FAM193B, FAM199X, FAM20B, FAM216A, FAM217B, FAM220A, FAM222A, FAM222B, FAM227A, FAM227B, FAM234A, FAM234B,
FAM241A, FAM3A, FAM3C, FAM47E, FAM50B, FAM53B, FAM76B, FAM78B, FAM86B1, FAM86C2P, FAM86EP, FAM86FP, FAM86GP, FAM86HP, FAM86JP, FAM86KP, FAM86MP, FAM89B, FANCA, FANCD2, FANCG, FANCI, FANK1, FAR1, FARP2,
FASN, FASTK, FASTKD5, FAT1, FAU, FAUP4, FAXDC2, FBF1, FBH1, FBL, FBLN2, FBRS, FBRSL1, FBXL12, FBXL13, FBXL14, FBXL15, FBXL16, FBXL17, FBXL2, FBXL20, FBXL5, FBXL9P, FBXO11, FBXO15,
FBXO17, FBXO2, FBXO21, FBXO30, FBXO32, FBXO33, FBXO34, FBXO34-AS1, FBXO44, FBXO6, FBXW11, FBXW2, FBXW9, FCGRT, FCHO1, FCSK, FDFT1, FECH, FEM1B, FER1L4, FGD5P1, FGF13, FGF2, FGF9, FGFR1OP2,
FGFR3, FGFR4, FHIP1A, FHIP1A-DT, FHIP1B, FHIP2A, FHIP2B, FHL1P1, FHL2, FHL3, FHOD1, FIBP, FICD, FIG4, FILIP1L, FIS1, FIZ1, FKBP15, FKBP1A, FKBP2, FKBP3, FKBP4, FKBP7, FKBP8, FKBP9,
FKTN, FKTN-AS1, FLCN, FLJ38576, FLNA, FLNB, FLNC, FLNC-AS1, FLOT1, FLT3LG, FLVCR1, FLVCR1-DT, FMC1-LUC7L2, FMN1, FMNL3, FMO5, FNBP1, FNBP1L, FNBP4, FNDC11, FNDC3B, FNTA, FO704657.1, FOCAD-AS1, FOS,
FOSB, FOXA3, FOXD3, FOXD3-AS1, FOXH1, FOXJ1, FOXJ2, FOXJ3, FOXK1, FOXK2, FOXL2, FOXL2NB, FOXM1, FOXN3, FOXN3-AS1, FOXO1, FOXP1, FOXRED2, FRAT1, FREY1, FRG1, FRG1-DT, FRG1CP, FRG1HP, FRMD5,
FRMD6, FRMD6-AS1, FRS3, FSAF1, FSCN1, FSD1L, FST, FSTL3, FTCDNL1, FTH1, FTL, FUBP1, FUBP3, FUCA2, FUNDC2, FUOM, FURIN, FUZ, FXR1, FXR2, FXYD5, FYCO1, FZD1, FZD3, FZD4,
FZD4-DT, FZD7, FZD8, FZD9, FZR1, G0S2, G2E3, G3BP1, G3BP2, G6PC3, G6PD, GAA, GAB1, GAB2, GABARAP, GABBR2, GABPA, GABPB1, GABRB3, GAD1, GADD45A, GADD45GIP1, GAK, GALE, GALK1,
GALNT10, GALNT18, GALNT2, GALNT4, GALNT6, GALT, GAMT, GAPDH, GAREM1, GARIN5A, GARNL3, GART, GAS2L1, GAS2L3, GAS5, GATA1, GATA2, GATA4, GATA6, GATA6-AS1, GATAD2A, GATAD2B, GATC, GATD1, GATD1-DT,
GBA1LP, GBX1, GBX2, GCAT, GCAWKR, GCC1, GCC2-AS1, GCFC2, GCHFR, GCK, GCLC, GCLM, GCN1, GCNT1, GCSH, GDE1, GDF11, GDF15, GDF2, GDF5, GDF9, GDI1, GEMIN4, GEMIN6, GEMIN7,
GEMIN8, GEN1, GET1, GET4, GFI1B, GFPT1, GGACT, GGCX, GGH, GGT1, GGT7, GID8, GIGYF2, GINS3, GINS4, GIPC1, GIPC2, GIPC3, GIT1, GIT2, GJC3, GK5, GKAP1, GLB1, GLB1L,
GLCE, GLG1, GLI2, GLI4, GLIS2, GLMN, GLOD4, GLRX2, GLRX3, GLTP, GLUD1, GLUD1P3, GLUD2, GLYCTK, GMDS, GMDS-DT, GMFB, GMPPA, GMPR, GNA11, GNA13, GNA15-DT, GNAI2, GNAQ, GNAS,
GNB1, GNB1-DT, GNB2, GNE, GNG13, GNG5, GNG7, GNL2, GNL3, GNPAT, GNPDA1, GNPNAT1, GNPTAB, GNPTG, GNS, GOLGA1, GOLGA3, GOLGA4, GOLGA4-AS1, GOLGA7, GOLGA7B, GOLGA7B-DT, GOLGA8A, GOLPH3, GORASP1,
GORASP2, GOT2, GP1BB, GP6, GPAA1, GPAM, GPANK1, GPAT3, GPAT4, GPATCH8, GPBP1, GPBP1L1, GPC1, GPC2, GPC5, GPCPD1, GPD1L, GPD2, GPHRB, GPN1, GPN3, GPNMB, GPR108, GPR153, GPR157,
GPR160, GPR162, GPR176, GPR176-DT, GPR180, GPR199P, GPR35, GPR63, GPR85, GPRC5C, GPRIN2, GPS2, GPSM1, GPSM3, GPX4, GRAMD1A, GRAMD4, GRAP2, GRB2, GRB7, GRHL1, GRHL3, GRHPR, GRINA, GRK1,
GRK4, GRK5, GRK6, GRM4, GRN, GRPEL2, GRSF1, GSDMD, GSDME, GSE1, GSK3B, GSK3B-DT, GSKIP, GSPT1, GSR, GSS, GSTM2, GSTO1, GSTO2, GSTP1, GSTZ1, GTF2A1, GTF2A1-AS1, GTF2H3, GTF2H4,
GTF2IP4, GTF2IRD1, GTF2IRD1P1, GTF3A, GTF3C2, GTF3C2-AS2, GTF3C3, GTF3C5, GTF3C6, GTPBP2, GTPBP3, GTSF1, GUCD1, GUK1, GULP1, GUSB, GUSBP1, GUSBP11, GUSBP2, GVQW3, GXYLT1, GYG1, GYPB, GYPE, GYS1,
GZF1, H1-2, H1-4, H2AC11, H2AC15, H2AC17, H2AC20, H2AC6, H2AZ2-DT, H2BC11, H2BC15, H2BC17, H2BC21, H2BC4, H2BC6, H2BC8, H3-3A, H3-3B, H3C1, H3C12, H3C4, H4C8, H6PD, HABP4, HACD1,
HACD2, HACE1, HACL1, HADH, HADHB, HAGH, HAGHL, HAND2, HAND2-AS1, HAPSTR1, HAPSTR2, HARBI1, HARS1, HARS2, HAS3, HASPIN, HAT1, HAUS1, HAUS2, HAUS3, HAUS4, HAUS5, HAUS5-DT, HBEGF, HBP1,
HBQ1, HBS1L, HCFC1, HCG18, HCG9, HCN2, HDAC1, HDAC10, HDAC2, HDAC3, HDAC4, HDAC4-AS1, HDAC6, HDAC7, HDDC2, HDDC3, HDGFL3, HDHD3, HEATR5A, HEATR5A-DT, HEATR6, HEBP2, HECA, HECTD2, HECTD3,
HECTD4, HEG1, HEMK1, HEMK2, HEPH, HERC1, HERC3, HERC4, HERPUD1, HES1, HES2, HES4, HES6, HEXB, HEXD, HEXIM1, HEXIM2, HEY2, HEY2-AS1, HEYL, HFE, HGSNAT, HIBADH, HIBCH, HIF1A,
HIF1A-AS3, HIGD1A, HINT1, HINT2, HIP1, HIPK1, HIPK1-AS1, HIPK2, HIPK3, HIRA, HIRIP3, HIST1H3B, HIVEP1, HIVEP2, HJURP, HLA-DMA, HLA-F-AS1, HLF, HLTF, HM13, HM13-AS1, HMBS, HMG20A, HMG20B, HMGA1,
HMGB1, HMGB2, HMGCL, HMGCS1, HMGN1P32, HMGN2, HMGN3, HMGXB3, HMOX2, HMX3, HNRNPA0, HNRNPA2B1, HNRNPA3, HNRNPAB, HNRNPD, HNRNPDL, HNRNPF, HNRNPH1, HNRNPH3, HNRNPK, HNRNPL, HNRNPLL, HNRNPU, HNRNPUL1, HNRNPUL2,
HNRNPUL2-BSCL2, HOMER1, HOMER2, HOMEZ, HOOK2, HOXB-AS1, HOXB2, HOXB3, HOXB9, HOXC-AS1, HOXC9, HP1BP3, HPCAL1, HPF1, HPN, HPN-AS1, HPS1, HPS3, HPS4, HPS6, HRAS, HRC, HRK, HS1BP3, HS3ST3A1,
HSBP1, HSD11B1-AS1, HSD11B2, HSD17B10, HSD17B4, HSD17B6, HSD17B8, HSDL2, HSF1, HSF2BP, HSF4, HSP90AB1, HSPA1A, HSPA1B, HSPA1L, HSPA8, HSPB1, HSPBAP1, HSPD1, HSPE1, HSPE1-MOB4, HSPG2, HTATSF1, HTR5A, HTRA2,
HTT, HTT-AS, HUS1, HYAL2, HYAL3, HYKK, HYOU1, IARS1, IBTK, ICAM2, ICAM4, ICAM4-AS1, ICAM5, ICE2, ICMT, ICMT-DT, ID1, ID2, ID2-AS1, IDE, IDH1, IDH1-AS1, IDH2, IDH3A, IDI1,
IDS, IDUA, IER2, IER3IP1, IER5, IFI16, IFITM3, IFNAR2, IFNGR2, IFT140, IFT22, IFT38, IFT43, IFT54, IFT80, IFT88, IGF1R, IGF2BP3, IGF2R, IGFBP6, IGFLR1, IGHMBP2, IGSF11, IGSF3, IGSF8,
IGSF9, IKBKG, IL10RA, IL11, IL11RA, IL13RA1, IL15RA, IL17RA, IL18RAP, IL1R1, IL40, IL4I1, IL5RA, ILDR2, ILF3, ILF3-DT, ILK, ILRUN, ILRUN-AS1, IMMT, IMPA1, IMPA2, IMPDH1, IMPDH2, INAFM1,
INAVA, INCA1, ING1, ING2, ING5, INHA, INIP, INKA1, INKA2, INO80, INO80C, INO80E, INPP5E, INPPL1, INSIG1, INSIG1-DT, INSIG2, INTS10, INTS13, INTS14, INTS15, INTS5, INTS6, INTS6-AS1, IP6K2,
IPO4, IPO7, IPO9, IPO9-AS1, IPPK, IQANK1, IQCB1, IQCC, IQCN, IQGAP1, IQGAP2, IQSEC1, IQUB, IRAG1-AS1, IRAK1BP1, IRAK4, IRF2, IRF2-DT, IRF2BPL, IRF3, IRF6, IRF7, ISCU, ISG15, ISL1,
ISL1-DT, ISL2, ISOC2, IST1, ISYNA1, ITFG1, ITFG2-AS1, ITGA3, ITGA7, ITGAE, ITGAX, ITGB1, ITGB1-DT, ITGB3, ITGB5, ITM2A, ITPKC, ITPR1, ITPR1-DT, ITPR2, ITPRID2, ITPRIP, ITSN2, IVNS1ABP, JADE1,
JADE2, JADE3, JAGN1, JAK3, JARID2, JARID2-AS1, JDP2, JMJD1C, JMJD4, JMJD6, JMJD7, JMJD7-PLA2G4B, JMJD8, JMY, JOSD1, JOSD2, JPT2, JPX, JRKL, JSRP1, JUN, JUNB, JUND, KANK3, KANSL1,
KANSL1-AS1, KANSL1L, KANSL2, KANSL3, KARS1, KAT14, KAT2B, KAT5, KAT6A, KATNA1, KATNAL2, KATNBL1, KAZALD1, KAZALD1-DT, KBTBD2, KBTBD7, KCNA4, KCNAB2, KCNB1, KCNC3, KCNH1, KCNH2, KCNH3, KCNH4, KCNH6,
KCNIP2, KCNJ11, KCNJ2, KCNJ2-AS1, KCNK1, KCNK5, KCNQ1OT1, KCNS2, KCNS3, KCNT1, KCTD11, KCTD14, KCTD15, KCTD17, KCTD18, KCTD2, KCTD21-AS1, KCTD3, KCTD5, KCTD6, KCTD9, KDELR1, KDELR2, KDELR3, KDM1A,
KDM2A, KDM3A, KDM3B, KDM4A, KDM4B, KDM4D, KDM5B, KDM6A, KDM6B, KDM7A, KDM7A-DT, KDSR, KEAP1, KEL, KF456478.1, KHDC4, KHDRBS1, KHK, KHNYN, KHSRP, KIAA0040, KIAA0753, KIAA1143, KIAA1191, KIAA1586,
KIAA1958, KIAA2013, KIF11, KIF13A, KIF15, KIF16B, KIF17, KIF18B, KIF19, KIF1C, KIF20B, KIF21A, KIF21B, KIF22, KIF27, KIF3A, KIF4A, KIF5A, KIF9, KIFC1, KIFC2, KIFC3, KISS1R, KLC1, KLC2,
KLC3, KLF1, KLF10, KLF11, KLF13, KLF15, KLF16, KLF4, KLF6, KLF7, KLHDC1, KLHDC2, KLHL11, KLHL18, KLHL2, KLHL21, KLHL22, KLHL24, KLHL27, KLHL29, KLK1, KLK13, KMT2A, KMT2B, KMT2C,
KMT2E, KMT5A, KMT5B, KMT5C, KPNA2, KPNA3, KPNB1, KPNB1-DT, KRABD2, KRAS, KREMEN1, KRI1, KRT15, KRT18, KRT8, KRT8P12, KRTCAP3, KSR1, KXD1, KYAT1, L2HGDH, L3HYPDH, L3MBTL1, LACTB2, LACTB2-AS1,
LAGE3, LAMA5, LAMB2, LAMC3, LAMP1, LAMP2, LAMP3, LAMTOR1, LAMTOR2, LAMTOR5, LAMTOR5-AS1, LAP3, LARGE1, LARP1, LARP7, LARS2, LBHD1, LBR, LBX2-AS1, LCN8, LCOR, LCORL, LDAH, LDHA, LDLR,
LDLRAP1, LEF1, LEF1-AS1, LEKR1, LEMD2, LEMD3, LEPR, LEPROT, LEPROTL1, LFNG, LGALS1, LGALS3, LGALS8, LHPP, LHX1, LHX3, LHX4, LIG1, LIG4, LIMA1, LIMK1, LIMS1, LIN28B-AS1, LIN54, LIN7B,
LIN7C, LIN9, LINC00028, LINC00240, LINC00327, LINC00336, LINC00656, LINC00667, LINC00668, LINC00680, LINC00881, LINC00910, LINC00954, LINC00964, LINC01011, LINC01089, LINC01115, LINC01124, LINC01134, LINC01144, LINC01260, LINC01270, LINC01347, LINC01391, LINC01409,
LINC01431, LINC01433, LINC01460, LINC01465, LINC01511, LINC01547, LINC01569, LINC01600, LINC01606, LINC01778, LINC01779, LINC01780, LINC01962, LINC02043, LINC02125, LINC02175, LINC02202, LINC02321, LINC02356, LINC02361, LINC02506, LINC02583, LINC02593, LINC02609, LINC02610,
LINC02614, LINC02709, LINC02734, LINC02739, LINC02762, LINC02772, LINC02777, LINC02882, LINC02901, LINC02980, LINC03011, LINC03014, LINC03015, LINC03100, LINC03143, LINC03146, LIPT1, LIPT2, LIPT2-AS1, LITAF, LITATS1, LIX1L, LLGL2, LMAN1, LMBR1,
LMCD1, LMF2, LMNA, LMNB1, LMNB1-DT, LMNB2, LMO2, LMO4, LNC-LBCS, LNPEP, LNPK, LNX2, LOC100130357, LOC100130612, LOC100131465, LOC100289230, LOC100419928, LOC100422399, LOC100506235, LOC100507250, LOC100533852, LOC100996660, LOC101926907, LOC101927687, LOC101927702,
LOC101927793, LOC101927993, LOC101928525, LOC101929270, LOC101929408, LOC101929566, LOC102723324, LOC102724135, LOC102724159, LOC105369167, LOC105369728, LOC105370047, LOC105370103, LOC105370532, LOC105371240, LOC105371773, LOC105372295, LOC105372738, LOC105374796, LOC105375743, LOC105376892, LOC105376944, LOC105379327, LOC107984643, LOC107984948,
LOC107986277, LOC115308161, LOC122526780, LOC124900217, LOC124900275, LOC124900339, LOC124900372, LOC124901355, LOC124901405, LOC124901582, LOC124902280, LOC124902769, LOC124903629, LOC124903667, LOC124903852, LOC124904048, LOC124904411, LOC124904544, LOC124904695, LOC124904701, LOC124904890, LOC124904917, LOC124905119, LOC124905134, LOC124906712,
LOC124906892, LOC127814295, LOC729732, LOH12CR2, LONP2, LONRF1, LONRF3, LOXL2, LPCAT3, LPGAT1, LPGAT1-AS1, LPIN1, LPIN2, LRAT, LRATD1, LRATD2, LRBA, LRCH3, LRFN4, LRIF1, LRIG2, LRIG2-DT, LRP1, LRP10, LRP5,
LRP6, LRP8, LRPAP1, LRRC14, LRRC20, LRRC23, LRRC27, LRRC28, LRRC32, LRRC37A11P, LRRC37A3, LRRC37A6P, LRRC37B, LRRC40, LRRC41, LRRC51, LRRC56, LRRC57, LRRC58, LRRC59, LRRC61, LRRC71, LRRC74B, LRRC75B, LRRC8A,
LRRC8D, LRRK2, LRRN1, LRSAM1, LRWD1, LSM1, LSM10, LSM14A, LSM14B, LSM2, LSM3, LSM5, LSM6, LSM7, LSS, LTAP1, LTBP2, LTBP3, LTBP4, LUC7L3, LURAP1, LUZP1, LYAR, LYL1, LYN,
LYPLA1, LYPLA2, LYPLAL1, LYPLAL1-DT, LYRM1, LYRM9, LYSMD2, LYSMD3, LZIC, LZTS2, LZTS3, MACF1, MACIR, MACO1, MAD1L1, MAD2L1BP, MADCAM1, MAF1, MAFG, MAFK, MAFTRR, MAGEA8, MAGEF1, MAGEH1, MAGIX,
MAIP1, MAK, MALAT1, MALSU1, MAMDC4, MAML3, MAN1A2, MAN1C1, MAN2A1, MAN2A2, MAN2B1, MANEAL, MANF, MAOA, MAP1A, MAP1B, MAP1LC3A, MAP1S, MAP2K1, MAP2K4, MAP2K5, MAP2K5-DT, MAP2K7, MAP3K11, MAP3K12,
MAP3K3, MAP3K4, MAP4K1, MAP4K3, MAP4K3-DT, MAP4K5, MAP7-AS1, MAPK12, MAPK1IP1L, MAPK3, MAPK6, MAPK6-DT, MAPK7, MAPK8, MAPK8IP3, MAPK9, MAPK9-DT, MAPKAPK3, MAPKBP1, MAPRE1, MAPRE2, MAPRE3, MAPT, MARCHF2, MARCHF3,
MARCHF5, MARCHF8, MARCHF9, MARCKS, MARK2, MARK3, MARK4, MAST1, MAST2, MAST3, MAST4, MASTL, MAT2B, MATCAP2, MATN1-AS1, MATR3, MAVS, MAX, MAZ, MBD1, MBD2, MBD3, MBD3L1, MBD6, MBLAC1,
MBNL1, MBTD1, MBTPS2, MC5R, MCCC1, MCEE, MCF2L2, MCF2L2P1, MCFD2, MCIDAS, MCM2, MCM3AP-AS1, MCM4, MCM8, MCM9, MCMBP, MCOLN1, MCRIP1, MCRIP2, MCTS2, MCU, MCUB, MDC1, MDFIC, MDK,
MDM2, MDM4, MDN1, MDP1, ME1, MEAF6, MEAK7, MECR, MED13L, MED14, MED15, MED16, MED17, MED21, MED22, MED23, MED25, MED29, MED30, MED4, MED9, MEF2A, MEF2C, MEF2C-AS1, MEF2C-AS2,
MEF2D, MEGF6, MEIG1, MEIOB, MEIS2, MELK, MELTF, MELTF-AS1, MEMO1, MEMO1P4, MEPCE, MERTK, METAP1, METAP1D, METAP2, METRNL, METTL13, METTL21A, METTL22, METTL23, METTL26, METTL2B, METTL5, METTL6, METTL8,
METTL9, MEX3A, MEX3B, MEX3D, MFF, MFF-DT, MFGE8, MFN1, MFN2, MFSD1, MFSD11, MFSD12, MFSD8, MGAT2, MGAT4B, MGAT5, MGST1, MGST3, MIA2, MIA2-AS1, MIA3, MIB1, MIB2, MICAL2, MICAL3,
MICALL1, MICALL2, MICB, MICOS10-DT, MICU2, MID1IP1, MIDEAS-AS1, MIDN, MIEF1, MIER3, MIF, MIMS2, MINDY1, MIOX, MIPEP, MIPEPP3, MIPOL1, MIR1205, MIR1225, MIR125A, MIR1302-3, MIR130AHG, MIR142HG, MIR153-1, MIR1538,
MIR191, MIR193B, MIR193BHG, MIR3178, MIR3180-5, MIR3181, MIR3188, MIR3190, MIR320A, MIR3659HG, MIR3678, MIR3912, MIR425, MIR4252, MIR4492, MIR449C, MIR4512, MIR4515, MIR4519, MIR4522, MIR4530, MIR4536-1, MIR4664, MIR4690, MIR4729,
MIR4734, MIR4766, MIR4767, MIR5091, MIR5188, MIR548AL, MIR548AW, MIR5588, MIR5695, MIR5708, MIR574, MIR638, MIR6737, MIR6821, MIR6853, MIR7155, MIR762HG, MIR7845, MIRLET7E, MIRLET7I, MIS12, MIS18BP1, MISP3, MIX23, MKLN1,
MKLN1-AS, MKNK1, MKNK2, MKS1, MLEC, MLF1, MLF1-DT, MLH1, MLLT10, MLST8, MLX, MLXIP, MMD, MMP11, MMP15, MMP24OS, MMS19, MMUT, MND1, MNMIP1, MNS1, MNT, MOB3C, MOB4, MOCOS,
MOCS1, MOCS2, MOCS2-DT, MON1A, MON2, MORC2, MORF4L1, MORF4L2, MORN2, MOSPD3, MPDU1, MPDU1-AS1, MPDZ, MPHOSPH10, MPI, MPP1, MPP3, MPPE1, MPRIP, MPST, MPZL1, MREG, MRFAP1, MRGBP, MRM2,
MRM3, MRPL11, MRPL14, MRPL15, MRPL16, MRPL17, MRPL20-AS1, MRPL21, MRPL28, MRPL3, MRPL33, MRPL36, MRPL37, MRPL38, MRPL39, MRPL4, MRPL40, MRPL44, MRPL45, MRPL49, MRPL51, MRPL52, MRPL53, MRPL57, MRPL58,
MRPS14, MRPS15, MRPS16, MRPS18A, MRPS2, MRPS23, MRPS24, MRPS31, MRPS33, MRPS34, MRPS35, MRPS5, MRTO4, MS4A13, MSANTD2, MSANTD2-AS1, MSANTD3, MSH3, MSH5, MSH5-SAPCD1, MSH6, MSI2, MSL1, MSL2, MSL3,
MSMO1, MSN, MST1, MST1R, MSTO1, MT1G, MT1X, MT2A, MTA3, MTCH1, MTCH2, MTDHP3, MTERF2, MTERF4, MTF2, MTFR1, MTG1, MTG2, MTHFD1, MTHFD1L, MTHFR, MTHFS, MTIF2, MTM1, MTMR10,
MTMR4, MTNAP1, MTRES1, MTURN, MTUS2, MTX1, MTX2, MUC1, MUS81, MUTYH, MXD1, MXD4, MXI1, MXRA7, MXRA8, MYADM, MYB, MYBL1, MYBL2, MYBPC2, MYBPHL, MYC, MYCBP2-AS1, MYCL, MYD88,
MYDGF, MYEOV, MYG1, MYH10, MYH14, MYL11, MYL12A, MYL5, MYL6B, MYO15A, MYO18A, MYO19, MYO1C, MYPOP, MYRF, MYSM1, MZT1, MZT2B, N4BP2, N4BP2L2, N4BP3, NAA10, NAA16, NAA30, NAA38,
NAA60, NAA80, NAALADL2, NAB1, NAB2, NABP1, NABP2, NACC1, NACC2, NADK, NADK2, NAE1, NAGK, NAGLU, NAIF1, NALF1, NAMPT, NAMPT-AS1, NANOS3, NANS, NAP1L1, NAPB, NAPEPLD, NAPG, NAT9,
NATD1, NAV1, NAV2, NBEAL1, NBEAL2, NBN, NBPF11, NBPF12, NCAM2, NCAPD2, NCAPH, NCAPH2, NCBP1, NCBP2, NCBP2AS2, NCBP3, NCK2, NCKAP5L, NCOA1, NCOA2, NCOA4, NCOR1, NCR3LG1, NDEL1, NDFIP1,
NDFIP2, NDFIP2-AS1, NDRG2, NDST1, NDST2, NDUFA10, NDUFA11, NDUFA12, NDUFA7, NDUFAF3, NDUFAF4, NDUFAF5, NDUFAF6, NDUFB1, NDUFB10, NDUFB7, NDUFB9, NDUFS1, NDUFS2, NDUFS7, NDUFV1, NDUFV1-DT, NDUFV2, NDUFV2-AS1, NDUFV3,
NEAT1, NEBL, NECAB3, NECAP2, NECTIN1, NEDD1, NEDD4L, NEIL2, NEIL3, NEK1, NEK11, NEK4, NELFB, NELFCD, NELFE, NEMP1, NEMP2, NEMP2-DT, NEPRO-AS1, NET1, NEU1, NEU3, NEURL2, NF2, NFASC,
NFAT5, NFATC3, NFE2, NFE2L2, NFE2L3, NFIA, NFIB, NFIL3, NFIX, NFKB1, NFKB2, NFKBIA, NFKBID, NFRKB, NFU1, NFYA, NGLY1, NGRN, NHLRC3, NHP2, NHSL1, NHSL3, NIFK, NINJ2-AS1, NIP7,
NIPA1, NIPAL1, NIPBL, NIPSNAP1, NIPSNAP2, NIPSNAP3B, NISCH, NIT1, NIT2, NKAPL, NKD1, NKILA, NKIRAS1, NKIRAS2, NKRF, NKX3-2, NLE1, NLGN2, NLK, NLRX1, NME2, NME4, NME6, NMNAT1, NMNAT3,
NMRAL1, NMT1, NMT2, NMU, NMUR1, NOC2L, NOC2LP1, NOC3L, NOC4L, NOCT, NOD1, NOL11, NOL4L, NOL7, NOL8, NOLC1, NOM1, NOP14, NOP2, NOP53, NOP56, NOP9, NOPCHAP1, NOS3, NOXA1,
NPAS1, NPEPPS, NPEPPSP1, NPHP4, NPHS1, NPIPB2, NPL, NPLOC4, NPM1, NPM3, NPRL2, NPRL3, NPTN, NPTXR, NPW, NQO2, NQO2-AS1, NR1D2, NR1H2, NR1H3, NR2E1, NR2F2, NR2F6, NR4A1, NR4A2,
NR6A1, NRARP, NRAS, NRAV, NRBF2, NRBP2, NRDC, NRG4, NRGN, NRIP3, NRIP3-DT, NRM, NRN1L, NRROS, NRSN2, NRSN2-AS1, NRXN2, NSD1, NSD3, NSMAF, NSMCE2, NSMCE3, NSMCE4A, NSUN5, NT5C,
NT5C1A, NT5DC1, NT5DC2, NT5M, NTAN1, NTAQ1, NTNG2, NUBP1, NUBPL, NUCB1, NUCB2, NUCLEOLIN, NUDC, NUDCD3, NUDT1, NUDT16, NUDT16-DT, NUDT3, NUDT8, NUDT9, NUF2, NUFIP2, NUMA1, NUMBL, NUP107,
NUP160, NUP37, NUP43, NUP50, NUP50-DT, NUP62, NUP62CL, NUP88, NUS1, NUSAP1, NUTF2, NUTM2B-AS1, NXPH1, NXPH3, NXT1, NXT2, OAF, OARD1, OAS3, OAT, OAZ1, OBSL1, OCRL, ODAD1, ODF2,
ODR4, OFD1, OGFOD2, OGFOD3, OGFR, OGFR-AS1, OGG1, OIP5, OIP5-AS1, OLFM2, OMA1, ONECUT2, OPLAH, OPN3, ORAI2, ORAI3, ORC3, ORC5, ORMDL1, ORMDL3, OSBP2, OSBPL7, OSBPL8, OSBPL9, OSER1,
OSER1-DT, OST4, OTUB1, OTUD1, OTUD5, OTUD6B-AS1, OTUD7A, OTUD7B, OTX1, OXCT1, OXLD1, OXSM, OXTR, P2RX1, P2RX6, P2RY6, P3H3, P4HA1, P4HA3, P4HB, P4HTM, PA2G4, PABIR1, PABIR2, PABIR3,
PABPC1, PABPC1L, PABPC4, PACC1, PACRG, PACRGL, PACS1, PACSIN2, PAF1, PAFAH1B1, PAFAH1B3, PAIP2, PAK1, PALLD, PAM16, PANK1, PANK1-AS1, PANK3, PANK4, PANX1, PANX2, PAPOLG, PAPSS1, PAQR3, PAQR4,
PAQR8, PARD6A, PARD6B, PARK7, PARL, PARP1, PARP10, PARP11, PARP16, PARP2, PARP3, PARP4, PARP6, PARP9, PARPBP, PARS2, PASK, PATL1, PATL1-DT, PATZ1, PAXBP1-AS1, PBK, PBLD, PBRM1, PBX1-AS1,
PBX2, PC, PCBD1, PCBD2, PCBP1, PCBP1-AS1, PCBP2, PCBP3, PCBP4, PCCA, PCCB, PCDH9, PCGF3, PCGF5, PCK1, PCK2, PCLAF, PCMT1, PCNA, PCNT, PCNX1, PCNX4, PCNX4-DT, PCOLCE, PCOLCE-AS1,
PCSK4, PCSK7, PCSK9, PCYOX1, PCYT2, PDAP1, PDCD11, PDCD5, PDCD6IP, PDE11A, PDE2A, PDE2A-AS1, PDE3B, PDE4A, PDE4C, PDE6D, PDE7A, PDE8A, PDGFRB, PDHB, PDIA3, PDIA6, PDIK1L, PDK1, PDK3,
PDLIM1, PDLIM2, PDLIM4, PDLIM5, PDLIM7, PDPK1, PDPR2P, PDSS1, PDXDC1, PDXDC2P, PDXDC2P-NPIPB14P, PDXK, PDXP, PDXP-DT, PDZD11, PDZD7, PDZD8, PDZD9, PEAK1, PEBP4, PECR, PEDS1, PEDS1-UBE2V1, PELI3, PELP1,
PELP1-DT, PER1, PERP, PET117, PEX10, PEX12, PEX13, PEX2, PEX26, PEX3, PEX5, PFAS, PFDN2, PFKFB2, PFKFB3, PFKFB3-AS1, PFKFB4, PFKM, PFKP, PFN1, PGAP2, PGAP3, PGBD1, PGBD2, PGBD5
